UNKL (Homo sapiens): relations recorded in MSigDB transcription factor motif sets

UNKL has its expression controlled by MAFG; NFE2L1; NFE2L2.